# LCLC-103H

Organism: Homo sapiens
Source: Enrichr library DepMap WG CRISPR Screens Broad CellLines 2019
Set type: genes whose CRISPR knockout reduces the fitness of a cancer cell line
Resource: https://depmap.org/

Genes (304):
OVGP1, TMEM82, SLBP, RAB10, RER1, FOSL1, CHTOP, SLC7A1, VWA8, FBN3, RRAGA, CCDC144NL, TSLIG1, EIF3J, TRAK1, ACTG1, COG6, RMND5A, CHTF18, CHST8, VAPA, LURAP1, IGSF3, MRPL1, KRT17,
STK11, NISCH, CR1L, HAX1, WWTR1, FAM229A, LENG1, CYP4F11, LCN10, LCE1E, C1orf74, PRAMEF5, EMC2, GPRIN2, AHCYL1, NDUFB9, TULP1, WDR83OS, UBE2O, FLOT1, TMCO6, ACACA, FEM1A, PTTG1, LARP4,
ARF6, TRMT61A, PEX1, FADD, IFNLR1, DDX39B, CARS2, CTBP2, WDTC1, IDH3A, EMC6, FUT2, TEPSIN, SYNCRIP, KIF2C, DNMT1, MTA2, CRK, RNASEH2A, IPO5, ASPM, TEX101, PI4KB, PDS5A, CDCA3,
ARF1, JUN, TNS3, SMG8, RNF123, RSAD1, RPUSD3, STXBP1, CYB5B, GGT1, CASZ1, TWF1, C8orf33, TMEM53, ANKRD17, AP1G2, CSDE1, NFE2L2, EML2-AS1, EXOC2, CPAMD8, ZFP36L1, RHEB, SPG21, ITGAV,
OR7G3, RPL35A, VPS4A, ZNF335, RPL13A, KMT2A, STRA13, MEN1, HSD3B1, UBE2S, PIP5K1A, SH3BP1, PTDSS1, GAB2, HNRNPA0, KHDC4, PRAMEF17, ARHGAP11B, NOCT, EED, TBC1D28, PNRC2, SOS1, PFDN4, ZC3H11A,
TPM4, SIVA1, AKR7A3, SEMA3F, H2BC15, ZZZ3, FASN, ARID2, UPF3A, TAF12, NUFIP1, OR3A3, FITM2, GTF2H2, LIN52, TMED10, TSSK3, TSC22D2, RBX1, HCRTR1, SPTSSA, AMD1, CYB5R4, KDM4A, TSPAN17,
PTAR1, RELA, SNRPA, GPR61, CYTH3, OR4M2, EXT1, RBM34, PTMA, SLC4A7, KCNA10, GEMIN2, COX6A1, RPUSD4, NGDN, OR4N4, PEF1, NKX2-5, ABHD17A, COXFA4, NSMCE4A, LUC7L2, KDF1, RHOA, RBM15,
VPS16, EAF1, MAEA, ELOF1, ZNF511, USP17L5, PCM1, FZR1, MEAF6, ASF1A, TAF1A, HS6ST1, KIFC1, DDN, FANCM, PSMD9, AGO1, SREBF2, DPH1, SLC35B2, ESPN, DPH2, MAPK14, ICMT, EPS8L3,
FBXO42, RAB18, OPA1, PRPF39, VAC14, TECR, DOCK6, TIPRL, AFDN, LCN6, SSB, FBXW11, CMIP, TRIM37, UBE2G2, AKIRIN1, MYCBP, UBE2J2, HYI, SEPTIN2, PSD4, FRG1, XRCC1, PBRM1, PSG8,
RPP25L, MTRFR, NCOA4, FCN2, HAO2, CAND1, ZBTB7A, PLEKHN1, SLC25A28, ACTR3, ZSWIM7, SPRING1, DCPS, KLF16, DGCR8, VKORC1L1, CDH2, DPY30, KPNA6, TEAD3, LINC02875, OR4N2, YTHDF2, GTSE1, YPEL1,
ACLY, TRIM49C, CLCC1, SP1, PABIR1, NSUN4, LCN8, ZEB1, NUP58, SMIM7, USE1, AAK1, PDCL, SLC4A5, MAPRE1, FAAP20, KRTAP21-1, LIN54, SOCS3, UBE4B, PRAC1, REEP1, WARS2, LIMS1, HSPA8,
TRMT6, PXN, GET4, ZNF155, CIT, AAAS, UBE2K, ZC3H13, KLF7, TXNDC17, NEK1, SDHAF1, CWF19L1, POLR1G, BTBD17, WDR48, CCNC, ELAVL1, SMCHD1, ADAT3, MZF1, DLGAP5, POLQ, ARHGAP11A, CEP152,
LSM10, SP2, SYT15, C3orf38
